Townes-Brocks syndrome
Homo sapiens, Rat Genome Database disease ontology annotations

A syndrome that is characterized by imperforate anus, dysplastic ears often associated with sensorineural and/or conductive hearing impairment, and thumb malformations.

Identifier: DOID:0050887
Synonyms: anal-ear-renal-radial malformation syndrome; deafness-imperforate anus-hypoplastic thumbs syndrome; imperforate anus-hand and foot anomalies syndrome; imperforate anus with hand, foot, and ear anomalies; REAR syndrome; renal-ear-anal-radial syndrome
Parent terms: is a autosomal dominant disease; is a sensorineural hearing loss; is a imperforate anus; is a syndrome; is a Multiple Abnormalities
Child terms with annotated genes: Townes-Brocks Syndrome 2 (1); Townes-Brocks-Branchiootorenal-Like Syndrome (1)
Evidence codes: EXP inferred from experiment; IAGP association of genotype and phenotype; ISS sequence or structural similarity

Genes annotated directly (2):
- DACT1 (dishevelled binding antagonist of beta catenin 1): EXP from CTD; IAGP from ClinVar PMID:25741868
- SALL1 (spalt like transcription factor 1): EXP from CTD PMID:16088922; IAGP from ClinVar; IAGP from OMIM; 20 more
